Organism: Homo sapiens
Source: ChEA3 tissue library, prostate
Content: genes co-expressed with the factor in samples of this tissue

Co-expressed genes (300):
ZBTB43, ZBTB21, ZNF134, OCLN, RNF38, MED13, ZBTB5, ZFP28, FBXO30, CDC42SE2, FNIP1, NRIP1, GNA13, TMEM41B, TULP4, MAST4, MTRNR2L6, HIVEP2, CAB39, TMEM181, TAB2, MAP3K1, UBE2H, SERINC1, FRS2,
NCOA3, ZXDB, OTUD4, AP1G1, SLK, KDM7A, LTN1, ASB7, ARFGEF2, FHIP1A, CHIC1, PRKCI, DYRK1A, IBTK, REST, SCAF8, ABHD17B, RLIM, ASCC3, ZNF260, DDX6, ZXDA, CPEB4, ZNF805, PANK3,
EXPH5, SESTD1, RPL7P25, PURB, MED23, PRR14L, WASL, SLITRK3, NTS, ITCH, SLC44A1, SMC5, ELF1, LRP11, SLC41A2, STRN, USP9X, KLHL11, SETX, GAREM1, THRB, CEACAM1, CCDC6, PTBP3, ITGA2,
AFF4, SYNJ1, RCOR1, RAPGEF6, FOXF2, RP11-382A20.3, DENND1B, RABGAP1, MED14, FEM1B, USP38, TMPPE, NFAT5, RNF111, ZSWIM6, ZNF510, ICE1, RAB9A, C3orf52, CDC40, PLAGL2, ZNF256, RP11-255H23.2, MTRNR2L3, VCPIP1,
MORC3, RESF1, NIPBL, GCLM, RFX7, NCOA7, SYF2P2, PPTC7, RAB22A, SERTAD2, PLEKHA8, MTRNR2L8, MYO5B, SGMS2, GK, HMOX1, PABIR1, CNOT4, CLCN3, SRFBP1, NUFIP2, ZBTB6, SEC24B, VPS4B, RB1,
TMEM170A, C21orf91, ZNF484, ZNF41, USP37, GSK3B, ADAM10, TMF1, NUP50, MANEA, UGCG, LATS1, SMCO2, ITGB8, WASHC4, UFL1, ZNF654, BIRC3, NFKB1, ZNF680, TNFRSF21, CASP7, RIMOC1, PPP4R4, G3BP1,
NF1, FAAH2, STRBP, SEC24A, RAB8B, MOB1B, DIP2B, ADAM9, FOXO3, FHIP2A, DNAJC13, MIER3, CD2AP, DSC2, LIPM, ZNF24, CNST, IL7, KLHL15, XRN1, USP45, UBE2D3, ZNF132, KPNA4, CDC50A,
ABHD3, MMP16, LACTB, ZNF597, MAPK6P3, CNOT1, ZNF800, ZNF12, BACH1, HIVEP1, RB1CC1, RP11-214K3.5, ZNF451, ZFY, MID2, SLC9C1, MYO5C, CCNC, CCNT1, IKZF5, JADE3, UBXN2B, SLFN5, ZNF749, ATP7A,
ITGAV, VWA8, RP11-640B6.1, CEACAM6, ZBTB26, RBAK, ZNF507, ATP11B, CTNND1, ATP13A3, DSG2, ARPP19, SLC20A2, ERCC6L2, RP11-247I13.6, ZNF28, ABCA12, RSL24D1P8, LRBA, KIF2A, CTC-432M15.3, CPNE3, MYO1B, IFNAR1, LYST,
RP11-288G3.4, AC006116.27, OXSR1, MSL2, RELL1, ARK2N, GALNT5, SELENOI, ZNF736, LIN7C, ATXN1L, SOCS6, SGPP2, FBXW10B, SHOC2, OR2A7, DENND11, NXPE2, WAPL, ZNF148, MPZL3, AIG1P1, JMY, RP2, PUM2,
MEX3C, PLIN2, USP53, TBC1D9, DGKH, SLCO3A1, DENND4C, RMND5A, MTRNR2L10, N4BP1, BMS1P8, APC, CDK8, DHX32, METTL14, USP47, PRMT9, MXD1, GAPVD1, PITPNB, TCF20, UBQLN1, RAET1L, ZSCAN12P1, MYO6,
MAPK1, FABP5P5, FAM13B, SP3, ZNF582, ERBIN, ZNF81, CYLD, AGO2, TGS1, SAT1, JTBP1, TM2D2, TDRP, ARHGAP21, JAK2, PDZD8, CHM, TMEM33, ZNF189, SP1, SOWAHB, MMUT, MTUS1, CD164

Transcription factor: ZBTB34 (zinc finger and BTB domain containing 34)
